Organism: Saccharomyces cerevisiae
Source: YeastEnrichr library GO Molecular Function 2018
Set type: genes annotated to a Gene Ontology molecular function

Genes (25):
ATX2, BPT1, CCC1, COT1, CTR1, CTR2, CTR3, FET3, FET4, FET5, FTH1, FTR1, GDT1, GMC1, MRS3, MRS4, MSC2, PHO84, PIC2, YKE4, ZRC1, ZRG17, ZRT1, ZRT2, ZRT3

Gene list: transition metal ion transmembrane transporter activity (GO:0046915)
